# EMODIC ACID

Organism: Homo sapiens
Source: Harmonizome dataset DGIdb Drug Targets 2026
Set type: drug
Association: protein-drug associations by data aggregation and curation
Measurement: association by data aggregation

Genes (12):
L3MBTL1, GLS, POLH, APEX1, POLB, USP1, POLI, HPGD, POLK, BAZ2B, ALDH1A1, MAPT

Link: https://dgidb.org/results?searchType=drug&searchTerms=EMODIC ACID
